# response to oleic acid

Organism: Homo sapiens
Source: Gene Ontology annotations
Aspect: biological process
Evidence codes: IEA electronic annotation

Any process that results in a change in state or activity of a cell or an organism (in terms of movement, secretion, enzyme production, gene expression, etc.) as a result of an oleic acid stimulus.

Genes annotated directly (2):
- ACSL1 (acyl-CoA synthetase long chain family member 1): involved in, IEA
- CPS1 (carbamoyl-phosphate synthase 1): involved in, IEA

Further genes annotated to more specific terms (2):
- ASS1 (argininosuccinate synthase 1)
- DGAT2 (diacylglycerol O-acyltransferase 2)

Identifier: GO:0034201
Synonyms: response to oleate
Parent terms: is a response to fatty acid
Child terms with annotated genes: cellular response to oleic acid (3)
